Organism: Homo sapiens
Source: KEA3, STRING library
Content: functional partners from STRING

Associated proteins (1709):
SCGN ERICH2 ANHX TNKS2 EFCAB6 MYO16 MYH9 LRFN3 OR3A3 PAK2 TNNT2 SOX5 OCM2 DVL1 PCDH8 BUB3 GUCA1C LRIT3 ANKRD55 HDC CELSR3 KCNIP3 LRRC8C PAK4 ANKRD18B
OMD LONRF3 PFN2 DCP1B STXBP5L PPT2 RAP1A POTEE PRICKLE3 PPP2R5C MAST1 DAO KCNQ4 CHAD PCDHA9 ANKRD20A4P PPP1R16B RAPGEF1 NFKBIB FLRT1 VWCE KDM5B RXFP2 STK40 DNAH11
GRIP2 LRTOMT DPYSL3 PHF21A TRAF3 SHOC2 NRBP1 CIAO3 C11orf87 NDP COCH PCDHGA12 IL33R ACTL10 SPATA21 SCN2A ANKRD52 UNC45A KDM6B FAU ARPC3 ZNF671 RCBTB1 PTEN ANKRD60
MAG KIF4A PDZRN3 ANKAR USH1G PDLIM5 GRB14 TMTC1 PCDHGB2 RASL10B GPSM2 LINGO3 MFHAS1 RAB15 PPP1CB APPBP2 GABPB1 DYNLL1 PCDHB2 CIB2 SYNPO2 HAS2 TRIP6 PIK3CD PAK5
BICD2 ARL1 ADGRL2 RAP2C FRMPD2 PCDHB6 TECTA ANKDD1A MLPH EFCAB11 TRPC3 MC4R RASGRP1 ARPC2 CASP7 EYA4 DUX4L4 RANBP10 KANK1 TLN1 SLC4A7 BRAP OMG ANKRD36 FLRT3
YEATS2 ASB8 REM1 ANKRD27 SYNPO2L NFKB2 RAB39B GRXCR1 CABP2 ARHGEF40 RSPH10B2 TRIL WTIP ATP1A4 DCHS1 RCCD1 RHOC PODNL1 PCDHB10 PRKACG PCDHB13 FHL1 FEM1C CRB1 CRACD
RSPH6A PPP3CC JPH4 CDH22 NKPD1 MAPK10 LRRC49 GAK ZNF277 TNS1 PPP5C BIN1 MYH4 TPST2 MYO15A ANKS3 PRKACB LIMD1 SPIRE1 MSRB3 RHEB ODAD4 KCNB2 CASP10 KCNIP4
CARD8 KDM6A GRIP1 PGK2 ILK ASB16 ZNF503 LRRC18 TRIOBP RALGPS2 EXOSC10 ACTR8 KLHDC10 RASL11B FHL5 RASGRF1 ARF3 RABEPK DUSP2 DAAM2 PCDHGA8 CAP2 RAB42 CHP2 SYNRG
CHP1 SHROOM1 MYL11 MYO9B SH3RF3 GPN2 STK38 LRCH1 BMP2K ARL10 FOXP4 RDX UACA KLHDC2 FKBP2 TMC3 NCKAP1L TPTE KIF27 SPIRE2 ACTC1 CABP5 OCM CASP16P TLNRD1
ALS2 MYL1 LRRC2 PFDN2 KIF4B RPAP3 DIRAS2 AVIL PIK3CA TRAF2 MAP4K4 DLX2 LRFN1 RNF41 RABL2B ANKRD17 FLII PCDHB3 PCDHAC1 TTC4 RAB39A DRC5 LRTM2 KIF5B LMTK2
CEP97 TRPC1 DMD NRAS VEZT FAT2 MORN1 BTN1A1 PAX3 ANXA5 LRRC58 KIDINS220 KLC1 SLC26A5 RERG CSNK1A1L RHEBL1 ANKRD36C RHBDL3 SHANK1 RHOBTB2 CIMAP1B LRRC4C ARRB2 UCK2
ITGB8 MYH14 LRRIQ4 ARF6 TNFAIP8 SBF1 JAG1 CASKIN1 LRRC15 POTEF UBQLN1 TRAP1 ATP2B3 CFLAR MAS1 ASPM PPP2R2D PTK7 DCC PDLIM3 LRRK2 RCC2 CDHR5 TSPEAR NTF3
JPH3 AMPH LIMS3 WFS1 VIL1 CTNNB1 PRKAA1 ARL9 DNAJC6 PPP4C LNX1 VIM PPP2R2C HMGN5 LRRIQ3 PHLPP2 GRB7 ITGB7 ITGB5 PCDH12 LLGL2 OTOR CDH15 ESPNL CSMD3
LRRTM3 AVPR1A UBA52 SIX1 KIF6 KLC4 AHCYL2 CLIC5 MORN3 GNGT2 TAOK1 DNHD1 ARL8B RFC4 A1BG-AS1 PCDHA3 WDR90 INO80D DSC3 POTED KCNIP2 IPMK ANKRD46 PDLIM7 LRTM3
SIX5 SOS2 CA10 RRAD DYTN RASL11A PPP1R1C PPP2R5D ANKFY1 TMTC3 SMPX KLC3 TUBB2B FBLIM1 UBE2U PTPRJ ARPC5 DGKI PDLIM2 GIPC1 TRIM62 RHOA IGSF10 ATOH1 FKBP7
HMCN1 RRAS PCDHA7 CABP1 ZNF778 ELMOD3 LRRC57 POTEM CIB3 DDX4 NXN HESX1 CENPE ELAVL2 SLC17A7 MYLK CASP1 SPEG POTEC ANKRD23 FCHO2 ARRB1 PCDHGA6 RFXANK TRIM8
CDH11 VASN NCALD LRR1 ZYX CDH6 ANKS6 NMUR2 RHOJ MYL9 RHOU STIP1 TRIO OR3A2 RUVBL2 FAT1 LRCH4 NFKBID CDKN2A INF2 RSPH10B FKBP15 PIK3CG TPPP CDH5
KMT2C RAB8B PVALB CD2AP LRRC3B ZNF462 MPHOSPH8 GABPB2 TLR3 LRMDA NRARP DMBX1 GRIN1 GAB1 ASB18 TNNT3 MCM5 OTOA CDH10 SIGLEC1 RASL12 SOX13 PCDHA5 MYH7B TRPC5
DOCK11 DYNC1H1 CDC27 UBL4A TPSG1 ACTR1B TNNC1 PRKCG GAS7 NPY2R ANKRD53 MYL5 SIX3 MAP6 UTRN PLS1 LHFPL5 ANKRD50 PGK1 DDC CARMIL1 NLGN1 CRYM ATM CETN3
KANK4 LRFN4 CYBRD1 WSB2 KCTD19 LATS2 LRWD1 ANKRD20A3P ANKRD30BL FAT3 SHANK2 TNKS LRRN1 MYL4 CARD16 PPP2CA TRIM64C LRRC10 RAP1B ARFGEF1 SCEL ATP5F1A LRRC1 TRAF7 RIT1
LRRC8B SYNE4 FOXB1 LRRN3 ANKRD44 GRXCR2 ANKRD65 RASD2 TAS2R41 RHOBTB3 ARL4D NCF4 TTC32 XRRA1 PCDHB4 SFRP1 INVS UBQLN2 SBSPON LDB3 LRSAM1 GP1BA LRRC40 UNC45B ANKRD6
TNNI3 CDH9 IGDCC3 PCDHB12 EFHB ARF4 NR2F2 CDH7 HPCAL4 LDLRAD3 LRRC3C BGN SCN7A NCK1 DNAL1 CALML3 ARHGAP32 RERGL SERPINB6 STXBP5 COG3 RIPK4 PPP1R12B HSP90AA1 LRRC8D
PCDHA12 LRG1 FMN1 VSNL1 TAS1R3 PPP1R12C PAFAH1B1 UBQLN3 ZNF185 STXBP6 SLC4A10 CALML4 ERAS KIF25 PCDHB5 KPNB1 DLX3 TLR1 TTC16 LRIG3 TWIST1 RAB10 OR10J1 PIK3CB CD22
RTN4RL1 CRH SCRN1 OTOG ACTG1 PDZD7 TRIM23 ASZ1 APOBEC4 ANKEF1 RASD1 APBB1IP LRRC7 TSHZ1 TNPO1 MYL6 GSK3B NKX6-2 HUNK JPH2 CASKIN2 MYO5A PCDHGB7 MGMT NOC4L
DNAH8 KCNH7 LAMC2 DNAAF11 GRAP2 NCF1 PIK3C2B HPCAL1 PDZD11 EFR3A CTTNBP2 PLCB4 LRRIQ1 KLC2 ASB6 ASB5 LRRC26 CDH26 RAB40A ZFAND4 ARHGAP22 MOB4 LRGUK CDKN2B PIM1
TNNI1 WIPF1 KIF18B DNAH5 SCN3A TTC12 GJB6 GAPVD1 CLIP3 FOXN3 WDR38 IBTK RAB40AL ATP1A1 LRRC8E ACTRT3 GUCA1B DSC2 GSK3A PPP3CA NPHP3 BRINP1 SLC17A6 PCDHA8 RPGR
PMVK RNF123 PRKACA TRPC7 ITGB4 RNF151 CEP72 SPAG16 RAB40B DNAL4 MYO1H CAMK1 SHOX EPS8L2 MYL7 MYH3 CFL2 MYO19 LRRC53 ZNF407 SOS1 RTN4RL2 TNS3 CASP3 SPHKAP
MAGI3 DUX4L7 PCDH10 BBS4 NID2 RASGRP3 RCC1L POU1F1 PCDHA10 SWI5 RAPH1 LRFN2 KCNH2 LIMCH1 KIF2B PDZK1 LRRC4B TMTC4 UBBP4 FOXI1 ANKRD26 ITGBL1 PPP2R2A NCS1 RCBTB2
FAM53B ANKRD42 TMPRSS5 MTRR CFL1 ISLR2 LRIT2 LRRC37A2 POTEI CAMK1D SPRYD3 PDLIM4 RADIL DIAPH1 PCDHGC3 IHH ARL15 CELSR1 TBX19 AIF1L ITGB3 WDFY4 PCDHGA9 PLCB3 RAB8A
LRIG2 STK38L ANKRD49 BCL3 LDB2 PCDHGA11 HYDIN LPP KIFC1 SGTB IRX1 PPP1R7 KIF3A GHRL SUGT1 PCDHB15 COL11A2 SGIP1 POU4F2 POU4F3 RSU1 EPYC CYTIP TLR4 UBR4
KIF18A ASB14 PLEKHG4 ANK3 DRC8 IQGAP3 ESPN CDH4 ACTBL2 KRAS TRAF5 ELOVL3 CLIP1 OPTC HAS1 LRRTM1 NTN5 ANKS1B LRRC43 MYO7A KDM1A EFCAB3 RHOF ARPC5L ACTR2
HERC1 LPXN GDF15 WDR82 LGR6 DNAAF1 HRAS UBQLNL LRRTM2 KIF3C SLIT3 TSSK1B ASB7 TJP2 ARL4A GP1BB ARL8A HID1 SPDYA EFCAB13 BIN2 LRRC39 FLNB ARHGAP15 TRIM64B
STRC ANKS1A KIF5C ASPN RABL2A MTPN PCDHGC4 BARD1 ERBIN WASL PCDHA4 TRAF1 ACTRT2 PAK1 LRTM1 PRKX GLUD2 CRY2 PCDH15 MAB21L1 POTEB2 PPIC EXOC6B PCDHB11 SDK2
NSF FMNL1 USH2A ADGRA3 ASB1 DCTN1 DYNLL2 KIF21A GUCA1A HAS3 RXFP1 LDB1 RAB12 FHDC1 MYO1A GMPS PPP3CB SBK1 ANKRD66 RPS3 DRC3 LRRC61 PCDHGA10 ACTR10 DYNC2H1
EYA1 RAP2B ECM2 RAB11B ASB13 EEA1 ANKRD35 MYH10 LRRC32 RND3 ARL5A PCDHA2 SORBS2 ACTB ARL6 MAPK8 NR2F1 PDZRN4 IQCB1 RAB2A UBQLN4 OSBPL2 ITGB2 NCKAP1 PASK
SAG SCRN3 TONSL MYH6 TMEFF2 DSG3 KIF7 NHERF1 CDKN2D FSCN2 TMEM161A CASP9 FEM1A PDZD2 XDH PRELP HERC2 LMCD1 TNNC2 CARD18 CERKL RHOT2 ACTL9 REM2 FNDC1
FOXP2 TPM1 ARL3 LRRC52 NOS3 MPZL1 GAB4 KIF15 ANKRD16 CKAP4 RASEF TAF1 PATJ RALB RAB40C ANKMY2 EXOC6 SLC34A2 NFKBIZ CDH20 PRICKLE2 MYO9A KLHDC9 MYH7 ANKRD1
RHOG KIF24 ANKRD10 OPN4 CDH16 NHERF4 ACTL6B HSP90AB1 MYL12A TGFB1I1 RASGRP4 PAX7 PPIB KIF21B ARL11 IGDCC4 FKBP14 CYFIP2 RAB2B FSCN1 TPBG SNCAIP GPR31 CETN2 IFIT1B
LRRC10B KIF9 PTPRQ EDA DCN NFKB1 DUX4L5 CPLANE2 MYO7B SH3RF1 PSTPIP1 KIF26A SLC26A4 TRIB1 FEM1B OGN NARF DVL3 KIF19 GRB10 PCDH17 FBXO42 PCDHA1 JUNB IGSF22
DSG1 AK4 CAP1 CRY1 SUGP2 PITX2 DNAH9 RHOD OBSCN CALB2 LRRC20 KIF26B PCDHGA5 NEK4 MYL3 HLA-DMA CLDN14 CDKN2C DAPK1 MAP3K19 FHL2 PTPRD ATP2B1 CDHR2 ANKRA2
RAB25 CLIP4 TTC28 ARF1 DAAM1 CALML5 ACTR3 LRRC24 FOXP3 DLX5 EGFLAM OTOGL RHOQ NIFK DNAH7 COTL1 RAG2 LINGO2 MYO18B TES RND1 PLCB2 TPM4 TTC31 CIMAP1A
PPP5D1P TSSK3 HPCA RILPL2 GBE1 SDCBP PRICKLE4 CSAD BTN2A1 JUN SVEP1 PSTPIP2 PCDHB16 ANKRD36B LRRK1 PFN1 MYO5C ANKRD29 TRAF6 FMN2 TSSK4 ANKRD61 ARL17B TPTE2 GADL1
TAS1R2 DSTN TPM3 CIT JUND PCDHB14 TRAF4 RHOBTB1 RANBP9 UBD MAPK9 CELSR2 CALM1 DLX6 AHI1 TBC1D22B DUX4L1 PLCB1 KLHDC1 IL16 MRAS KIF22 CTR9 TAOK3 RRAS2
UBB SIX2 TBX2 BUB1B-PAK6 RCVRN ASB12 CDH12 ANKRD37 HECTD4 PPEF2 VILL MARVELD2 MYO1C SPTBN5 MPDZ PJVK ANK1 UBL4B LRRC28 KIF11 FANK1 SLIT2 PLB1 ACTA1 MORN5
TSHZ3 NHERF2 CAPS CALB1 LRRC46 DLG5 TBC1D31 ARID1B PPP1CA SPAG1 AMMECR1 TSKU UBE2B VWA7 MTX2 RAB4A COBLL1 TTN HELZ2 SPTBN1 ANKRD22 LRRC59 TRHR ISLR FKBP9
ADGRL3 FKBP10 CDHR4 DUX4L8 RASGRF2 ASB15 CALML6 VMA12 KANK2 GRID2IP UCK1 CLIC6 CEP350 LRRC70 PCDHB1 DNAH10 NFKBIA LRRC3 JUP POTEJ TPST1 LRRC19 DNAH2 EPS8 LIMS4
DDX3X KIF1A OGT ARL5B WHRN GP9 DNAH12 LIMS1 PENK OR4K17 PIDD1 SERGEF DPH6 DSC1 PRKCB ACTR1A PCDHGB3 TMOD4 OR10H5 TAS1R1 NFKBIE IGFN1 SCN8A MIB2 NRROS
ZPBP PRTG HOXA9 MYL12B HACE1 MYO10 SOX11 LRRN2 ITGB6 GCN1 RALGPS1 CEACAM16 TMPRSS3 BTN2A2 LRRC17 TNS2 ANKRD9 CDH17 PTPRR PRKAA2 RNASEL RND2 TLR8 TRPA1 CDH3
KY POR TRRAP ARL13B IMMP1L MYO1D CASP14 LINGO1 ARHGAP27 ASB3 PIM3 TNNI2 ANKRD62 ASB4 CCDC144A CAPSL ZNF337 RAB14 PEA15 PARD3 TLR2 CPN2 PCDHB8 RAB44 PLEKHG4B
ANKDD1B OR13G1 USH1C PPEF1 PAX6 IFT88 LRIT1 OR13A1 LRRD1 UCKL1 ANKRD24 SPAG11A PCDHB7 ATP2B4 LRCH3 SCN4A FKBP1C DACT3 GHRH CALM3 DIRAS3 CDH1 NLN ANKRD30A DSG4
DPM2 ADGRV1 CALM2 LUM PPP2R1A RCC1 CDH18 CPVL RUNDC3B PNCK NIM1K DRD2 MIB1 RIPOR2 PXN ACTG2 CCDC50 RALA TLR10 FRAS1 RAB13 KIF3B BSND STK11 PCDHGA3
PCDHGA2 GAD2 MYOM1 FAABTP PAX4 PCDHGC5 ASB2 WDFY3 ANKRD18A RAI14 KANK3 PCDH18 GAD1 KIF5A AHCY TANC2 PIM2 LAMA4 MAP3K1 FKBPL LGR4 CLXN HSPE1-MOB4 DGKZ SLC68A1
HSPB9 TTC8 TTC19 IFIT5 PCM1 PTPRF ESRRB ARF5 NOS2 DCHS2 OTOF ZIC4 LRRTM4 ANKHD1 KIF2A CALN1 OBSL1 CETN1 SLF1 IER2 ISG15 TLR6 KDM5C TLR7 DVL2
XIRP2 SIX6 ACTL7B GJB2 PRRT4 CLRN1 PPP1R16A KLRC4 DLX4 NRBP2 PODN ACTL8 PPP1R27 SLC16A12 CDH24 TMC1 GIPC3 AAK1 WAS AHCYL1 MORN4 MAP3K2 CAPS2 MAP2K7 CIB4
WIPF2 TPBGL CIB1 SORBS1 TTC24 OR5J2 TRIP12 SLC2A9 MYH1 SHH ANKRD20A2P LRRC37A LRRC4 CDH13 ANKRD2 EDNRB LRRC30 DNAH3 DNAH6 DDX55 PLEKHB1 NYX PCDHGB1 ZNF154 RHOB
PCDHGB5 CYFIP1 LRRC9 TNPO2 TMTC2 DSG2 NLK LONRF2 GJB3 IGFALS ACTRT1 GNG8 GOPC CDH2 SIX4 CDH19 SLC24A2 GRHL2 LINGO4 ACTA2 DNAH17 MYL10 RHOV ARL14 FKBP3
POTEG STARD8 ANKS4B COLEC12 TCF21 ARHGAP12 PPP6C TWF2 NUDT12 PCDH19 TRMT6 KIFC2 LRRC38 SNRPA1 RHOT1 ADGRL1 RBFOX1 UBL7 HSP90B1 RALGDS RPS27A SHOX2 ANKLE1 CASP8 PPP3R1
CD180 PCDHGB6 LRRN4 TPRN PCDHB9 SCN11A RAC2 ACTL7A RABGEF1 B4GALT4 LRRC69 CAPZB RASL10A NEDD8 MAP3K14 ADGRA2 ANK2 PPP1R12A TRIM64 LRIG1 PARD3B DNMBP MYCBP2 ZZEF1 DUX4L2
DCLK1 RSPH1 ANKRD20A1 ADAM28 THOP1 TRIB2 COG2 ANKRD30B RAB11A RAP2A NOS1 ARL5C PITX3 SNIP1 ARPC1A ANKRD54 CASP2 DIRAS1 CEP41 ANKRD28 MYRFL MYO1G SOX6 WBP1L FNDC3B
GIPC2 PFN4 LRRC23 NEK9 GSN FMOD USP32 MYO6 RASGRP2 PCDHGA1 POU3F4 DBNL ARHGAP9 TBC1D22A LIMS2 IQGAP2 USP7 TOMM34 C2CD2L MYO1E TRIB3 IRX2 DUX4 MYRF BICD1
ANKRD63 KERA JDP2 ATP2B2 MTM1 RUVBL1 ALS2CL ARL16 MELK DNAH1 PCDHA11 IFIT3 TIPE1 TMPRSS4 MEIS1 LRFN5 RTN4R PPP2R2B PPP1CC TANC1 CABP7 PCDHA6 PCDHGA7 IL18R1 CNTRL
TTC33 MYBPC2 SYNJ2BP PSMD10 RAC3 RAD23A AK3 KCNIP1 RASGEF1B LRRCC1 TECTB CDC42 EFCAB9 MIXL1 PPT1 CASP6 SCRIB RAC1 KIFC3 PDLIM1 ASB11 FCHO1 RAB28 DUX4L6 MACF1
CDH8 CFP RHOH CEACAM1 TLN2 EFCAB7 FOXP1 TLR5 ANKRD39 CABP4 CDHR1 ARHGEF25 PCDHGA4 LRRC37A3 IFIT2 ACTR3B SEC14L4 DLX1 NUMA1 PPP2CB TMIE TTI1 PCDHA13 SYNE1 CHADL
AJUBA KCNH6 TPM2 ILDR1 PRKCA DDO TRPC6 SLIT1 POTEH FKBP11 CASK CDH23 EXOC7 FSIP2 SIGIRR BUB1 TSSK2 GSDME IFIT1 SPAG11B ANKRD7 GUK1 NDOR1 MYL6B PRDM5
SGTA KIF17 DUX4L3 CLIP2 TLR9 RIT2 BUB1B ARPC4 MYL2 DNAJC27 DHH ADGRA1 RGS3 KCNJ10 GALR1 PRICKLE1 PCDHAC2 MAP3K3 MXRA5 COASY RASIP1 FKBP1B ACTR3C CRACR2A LLGL1
WDR46 KIF2C NEDD8-MDP1 AIF1 ITPKA BIN3 LNX2 ITGB1 LRRC63 GEM SEC24B FSCN3 JPH1 LMO7 PAK3 PRDM16 DNAAF4 LRRC66 GP5 TAF1L FHL3 RAD23B ABTB1 CSMD2 UBC
LRRC8A SCRN2 SNRPB2 ARL17A CASP4 PCDHGB4 TGFBR1 IQGAP1 ACTL6A KMT2D PPP3R2 OASL LRRC56 FKBP1A CTBP1 RASSF6 CTBP2 EYS DBN1 SCN9A TAMALIN WIPF3 NPTX2 ASB10 NEO1
DCP1A FAT4 NCK2 UBE2A TESC ARR3 RHO LATS1 DDX10 HMCN2 SHROOM2 TRPC4 ASB9 TMCO4 MED7 ARL4C LRCH2 PITX1 RAB4B TMC2 LRRC55 ZNF502 OTOS CASP5 KIF12
LGR5 CARD17P NLRP11 MYO18A LOXHD1 TSSK6 CDHR3 DRP2 CNGB1

Kinase: MYO3A (myosin IIIA)
